# secondary metabolic process

Organism: Caenorhabditis elegans
Source: Gene Ontology annotations
Aspect: biological process
Evidence codes: IBA biological aspect of ancestor

The chemical reactions and pathways resulting in many of the chemical changes of compounds that are not necessarily required for growth and maintenance of cells, and are often unique to a taxon. In multicellular organisms secondary metabolism is generally carried out in specific cell types, and may be useful for the organism as a whole. In unicellular organisms, secondary metabolism is often used for the production of antibiotics or for the utilization and acquisition of unusual nutrients.

Genes annotated directly (1):
- acsd-1 (2-amino-3-carboxymuconate-6-semialdehyde decarboxylase): involved in, IBA

Further genes annotated to more specific terms (11):
- acox-1.1 (Acyl-coenzyme A oxidase acox-1.1)
- acox-1.3 (Acyl-coenzyme A oxidase acox-1.3)
- acox-1.4 (Acyl-coenzyme A oxidase acox-1.4)
- acox-1.5 (putative acyl-coenzyme A oxidase acox-1.5)
- cat-4 (GTP cyclohydrolase 1)
- coq-1 (All trans-polyprenyl-diphosphate synthase PDSS1)
- daf-22 (Non-specific lipid-transfer protein-like 2)
- dhs-28 (Ketoreductase domain-containing protein)
- fdps-1 (Farnesyl pyrophosphate synthase)
- nrps-1 (Fatty acid synthase)
- pah-1 (Phenylalanine-4-hydroxylase)

Identifier: GO:0019748
Synonyms: secondary metabolism; secondary metabolite metabolic process; secondary metabolite metabolism
Parent terms: is a metabolic process
Child terms with annotated genes: melanin metabolic process (2); pheromone metabolic process (8); secondary metabolite biosynthetic process (11)
